Organism: Homo sapiens
Source: KEA3, Cheng.KSIN library
Content: kinase-substrate interactions compiled by Cheng and colleagues

Substrates (25):
- UBTD2 (ubiquitin domain containing 2)
- GSN (gelsolin)
- CTTN (cortactin)
- HSPA1L (heat shock protein family A (Hsp70) member 1 like)
- PAXBP1 (PAX3 and PAX7 binding protein 1)
- MBNL3 (muscleblind like splicing regulator 3)
- YWHAE (tyrosine 3-monooxygenase/tryptophan 5-monooxygenase activation protein epsilon)
- CDCA7L (cell division cycle associated 7 like)
- URI1 (URI1 prefoldin like chaperone)
- GAPDH (glyceraldehyde-3-phosphate dehydrogenase)
- RAB5C (RAB5C, member RAS oncogene family)
- NCALD (neurocalcin delta)
- CLIC1 (CLIC family member 1)
- UBB (ubiquitin B)
- YWHAH (tyrosine 3-monooxygenase/tryptophan 5-monooxygenase activation protein eta)
- MDM2 (MDM2 proto-oncogene)
- ANXA2 (annexin A2)
- TMSB4XP8 (TMSB4X pseudogene 8)
- HLCS (holocarboxylase synthetase)
- HNRNPK (heterogeneous nuclear ribonucleoprotein K)
- FGR (FGR proto-oncogene, Src family tyrosine kinase)
- EIF4B (eukaryotic translation initiation factor 4B)
- FAM110A (family with sequence similarity 110 member A)
- MAPK1 (mitogen-activated protein kinase 1)
- PKM (pyruvate kinase M1/2)

Kinase: SCYL2 (SCY1 like pseudokinase 2)
